Thymidylate synthase (TYMS)
Therapeutic Target Database, clinical trial target

Gene: TYMS
Synonyms: TSase; TS
Class: Methyltransferase
EC number: EC 2.1.1.45
Function: Contributes to the de novo mitochondrial thymidylate biosynthesis pathway.

Drugs by highest clinical status
Phase 2: Plevitrexed (R)-isomer (inhibitor)
Phase 1: NUC-3373
Investigative: ICI-198583 (modulator)
